Organism: Mus musculus
Source: Enrichr library MGI Mammalian Phenotype 2017
Set type: genes associated with a phenotype

Genes (69):
Aff3 Akap9 Ap2a2 Arl4d Asxl1 Bmp7 Brdt Cbx5 Cdk14 Chd7 Chtop Cnot6 Cxcr2 Dbn1 Dcbld2 Ddah1 Denr Dhodh Dll1 Dscc1 Dusp4 Efna1 Ell2 Elmo1 Fgfr1
Frmd7 Gbf1 Greb1 Gsk3a Hibadh Hotair Hoxd11 Ifnlr1 Ift140 Jmjd1c Kat2a Kmt5b L3mbtl2 Lasp1 Lrmda Metrnl Mospd1 Mta1 Mybphl Nacad Noto Nrarp Nxn Pdcd2 Phf20
Pik3cb Polr1e Prrt2 Psip1 Rab15 Sgo1 Skida1 Spns2 SULT1C3 Tgm6 Tm9sf4 Tmem127 Trappc10 Trmt2a Ttc28 Usp22 Usp42 Wnt3a Wnt5b

Gene list: MP:0004647 decreased lumbar vertebrae number
